Organism: Homo sapiens
Source: Harmonizome dataset Pathway Commons Protein-Protein Interactions
Set type: interacting protein
Association: protein-protein associations from low-throughput or high-throughput protein-protein interaction data
Measurement: association by data aggregation

Genes (30):
- ABCC2 (ATP binding cassette subfamily C member 2)
- ATM (ATM serine/threonine kinase)
- ATR (ATR checkpoint kinase)
- BRCA2 (BRCA2 DNA repair associated)
- CDC27 (cell division cycle 27)
- CHD4 (chromodomain helicase DNA binding protein 4)
- CHEK1 (checkpoint kinase 1)
- E2F1 (E2F transcription factor 1)
- E2F2 (E2F transcription factor 2)
- H2AX (H2A.X variant histone)
- KDM1A (lysine demethylase 1A)
- MCM2 (minichromosome maintenance complex component 2)
- MDC1 (mediator of DNA damage checkpoint 1)
- NBN (nibrin)
- PHF11 (PHD finger protein 11)
- POT1 (protection of telomeres 1)
- PPP1R10 (protein phosphatase 1 regulatory subunit 10)
- RAD51 (RAD51 recombinase)
- RNF8 (ring finger protein 8)
- RPA1 (replication protein A1)
- SMARCA2 (SWI/SNF related BAF chromatin remodeling complex subunit ATPase 2)
- SMARCA4 (SWI/SNF related BAF chromatin remodeling complex subunit ATPase 4)
- SMARCB1 (SWI/SNF related BAF chromatin remodeling complex subunit B1)
- SMARCC1 (SWI/SNF related BAF chromatin remodeling complex subunit C1)
- SMARCC2 (SWI/SNF related BAF chromatin remodeling complex subunit C2)
- TADA2A (transcriptional adaptor 2A)
- TERF2 (telomeric repeat binding factor 2)
- TERF2IP (TERF2 interacting protein)
- TINF2 (TERF1 interacting nuclear factor 2)
- TP53BP1 (tumor protein p53 binding protein 1)

Gene set: MCPH1
microcephalin 1. This gene encodes a DNA damage response protein. The encoded protein may play a role in G2/M checkpoint arrest via maintenance of inhibitory phosphorylation of cyclin-dependent kinase 1. Mutations in this gene have been associated with primary autosomal recessive microcephaly 1 and premature chromosome condensation syndrome. Alternatively spliced transcript variants have been described. [provided by RefSeq, Feb 2010] (NCBI Entrez Gene Database, 79648)
Link: http://www.ncbi.nlm.nih.gov/gene/79648
